Organism: Homo sapiens
Source: Enrichr library Rare Diseases AutoRIF ARCHS4 Predictions
Set type: genes associated with a disease
Resource: https://amp.pharm.mssm.edu/geneshot/

Genes (200):
HK3, OGFRL1, PFKFB3, C3AR1, VSIG4, MSC, OGFR, AMPD3, MX2, IL6R, GBP2, IL1B, TICAM1, LILRA3, SIGLEC1, TNFRSF1B, RAB7B, ELF4, SLAMF7, STAB1, NCF1B, NCKAP1L, LILRB5, PLCB2, LILRB2,
PLAUR, NOD2, SPI1, DENND5A, MAN2B1, LILRB3, CXCL16, MOB3C, AQP9, TREM1, CSF1R, CHST11, PRKCD, TYMP, IFNGR2, ARHGAP27, HELZ2, ZC3H12A, LILRA5, TLR8, PLEKHO2, RELB, TNIP1, NFKB1, ICAM1,
TRIM25, IGSF6, TRAF1, EFHD2, SUSD6, VAV1, ITGAM, SIGLEC9, DHX58, CLEC4E, RNF19B, GPR132, MYO1F, FCGR2C, SBNO2, LRRC25, PIK3R5, ADA2, VASP, RHOG, PTAFR, ITGAX, NFKB2, ARHGEF11, SOD2,
STK40, SRC, CLEC7A, TLR2, MS4A7, CD274, LACTB, NCF1, EHBP1L1, LILRB1, CXCL3, TMEM127, C1QC, N4BP1, CTSZ, IFI30, FCGRT, CTSB, APOBR, CCR5, MGAT1, VSIR, AOAH, SMAP2, NCF2,
LYN, CD300LB, NPL, TNFRSF14, IL10RA, STX11, TCIRG1, PSAP, GMIP, ADCY7, TYROBP, CD14, EMILIN2, FOSL2, TOM1, PIK3AP1, LILRA6, CYTH4, GRN, CD300E, SOCS3, MPEG1, SIRPA, SQOR, LITAF,
ADORA2A, AP5B1, IRF5, LILRB4, HCLS1, CYBB, CTSS, SLC15A3, C1QA, CHST15, PTPRJ, CCRL2, LCP2, PPP1R18, ALOX5, BCL3, RELT, CFP, IL17RA, RIN3, TBXAS1, TNFSF13, SIGLEC14, PILRA, EHD1,
ARHGAP30, GNAI2, CD68, ELL, METRNL, SECTM1, CEBPB, FGR, NFAM1, THEMIS2, GRAMD1A, CD86, GPR84, NINJ1, PLBD1, TNFAIP2, ARRB2, ADAM8, PPM1M, MYO9B, CASP5, FCER1G, FMNL1, TLR4, SLC2A6,
SLC43A2, ATP6V1B2, PLEKHO1, C5AR1, CD4, PTPRE, ARAP1, SAMHD1, MMP9, CYTH1, UNC93B1, WAS, OSCAR, CCR1, IRAK2, CSF2RB, HCK, LAPTM5, ADGRE2, STXBP2, CD163, MMP19, LGALS9, SLC11A1, ACSL1

Gene set: Schnitzler syndrome
